CYTH3 (Homo sapiens): relations recorded in MSigDB transcription factor motif sets

CYTH3 has its expression controlled by ATP12A; EBF2; GATA1; IRF7; LEF1; MYOD1; NKX2-1; NR1H4; REPIN1; SPZ1; TCF12; TCF3; TCF4; VSX1.